# Chronic thyroiditis

Organism: Homo sapiens
Source: Enrichr library PheWeb 2019
Set type: genes mapped to variants associated with a trait
Resource: http://pheweb.sph.umich.edu/

Genes (11):
ACYP2, CAAP1, CDIN1, EMP1, GCLC, KIF26A, MOB3B, PCDH9, PI4K2B, TERF1, VRK1
